Organism: Mus musculus
Source: UniBind robust binding sites
Method: ChIP-seq peaks with a well-placed motif match, within 1000 bases of a transcription start site; from most of the collection's experiments

Genes with a site, most supported first (2443):
Ncoa2, Terf1, Mcm3, Gm20587, ENSMUSG00000102766, Imp4, Vma22, Ptpn18, Gm37146, Lman2l, Ankrd39, Actr1b, Pou3f3, ENSMUSG00000060424, Gm20646, Mrps9, Tpp2, Tmeff2, Nabp1, Stat1, Gls, Ormdl1, Pms1, Gm28778, Coq10b,
ENSMUSG00000103030, Plcl1, Sgo2a, Orc2, Gm15834, Ndufb3, Hycc2, Cflar, Fam117b, Ccnyl1, 2810408I11Rik, Pikfyve, Idh1, Lancl1, Aamp, Pnkd, Cdk5r2, Abcb6, Ankzf1, Atg9a, Dnpep, Cul3, Pde6d, Cops7b, Dnajb3,
Ube2f, Scly, Hes6, Per2, Hdac4, Pask, Ppp1r7, Septin2, Hdlbp, Sept2, Dbi, 3110009E18Rik, Zranb3, R3hdm1, Mcm6, Pfkfb2, Gm29427, Pm20d1, Slc41a1, Nucks1, Nuak2, Gm38140, Gm8618, Tmem183a, Ube2t,
Timm17a, Tmem9, Nek7, Aspm, Kcnt2, Swt1, Trmt1l, Smg7, Glul, Teddm2, Mir8114, Ier5, Brinp2, Cenpl, Dars2, Mettl13, Gorab, Slc19a2, Mpc2, Dcaf6, Mpzl1, Aldh9a1, ENSMUSG00000095752, Pbx1, Hsd17b7,
3110045C21Rik, Pcp4l1, Tomm40l, Ppox, F11r, Pigm, Igsf9, Fh1, Coq8a, Pycr2, Srp9, Dusp10, 1700056E22Rik, Hlx, Mir1981, Esrrg, Cenpf, Flvcr1, ENSMUSG00000097845, Ppp2r5a, Ints7, Dtl, Fbxo5, ENSMUSG00000112146, Ltv1,
Mtfr2, Nkain2, Rsph4a, Fyn, Slc16a10, Cdk19, Qrsl1, Rtn4ip1, Sim1, Hsf2, 4930467K11Rik, Ddit4, Lrrc20, Tysnd1, Kifbp, ENSMUSG00000105203, Ddx50, Ank3, Zwint, Cabin1, Gstt3, Gm20441, Derl3, Zfp280b, Pcnt,
Gatd3a, 2610008E11Rik, Mier2, Ptbp1, E130317F20Rik, Tmem259, ENSMUSG00000095615, Gpx4, Stk11, Cirbp, Fam174c, Pwwp3a, Pcsk4, Reep6, Mbd3, Tcf3, Ap3d1, Oaz1, Gadd45b, Slc39a3, Thop1, Zbtb7a, Pias4, Dapk3, Pip5k1c,
Hmg20b, Tle6, BC025920, Gm10778, BC024063, AU041133, Zfp938, Gm4924, Tdg, Gm47560, 1500009L16Rik, Mterf2, Hsp90b1, Ttc41, ENSMUSG00000092686, Gas2l3, Snrpf, 4933408J17Rik, ENSMUSG00000090159, Fgd6, Vezt, Gm49628, Btg1, Dusp6, Syt1,
Saxo6, Gm47958, Helb, Gm4478, Os9, Ddit3, ENSMUSG00000092384, LOC139637967, Atp5f1b, ENSMUSG00000111947, Gls2, Spryd4, Stat2, Pan2, Ankrd52, Nabp2, Esyt1, Gm29585, Rab5b, Ormdl2, Sarnp, Bloc1s1, Morc2a, Tug1, Tbc1d10a,
Nf2, Xbp1, Pold2, H2az2, Gm11992, Sun3, Etaa1, ENSMUSG00000086468, Cep68, Slc1a4, Sertad2, Ugp2, Gm12043, Fam161a, Xpo1, Cfap36, Rtn4, Snrnp25, Tlx3, Gm12116, 4930469K13Rik, Slit3, Mat2b, Nudcd2, Hmmr,
Ccng1, Pwwp2a, Ttc1, Thg1l, Sox30, Med7, Cnot6, Mapk9, Maml1, Canx, Msantd5, Platr20, Hnrnpab, Nhp2, Lyrm7, Gpx3, Anxa6, G3bp1, Gm12258, Zfp39, ENSMUSG00000086063, H2bc27, Trim17, H2ac25, H2bc26,
ENSMUSG00000106175, H3f4, Cops3, Tom1l2, Drc3, Gid4, Atpaf2, Mief2, Mir5100, Top3a, Smcr8, Shmt1, Aldh3a2, Ubb, ENSMUSG00000087120, Hs3st3b1, Elac2, Myh10, Slc25a35, Aurkb, Borcs6, ENSMUSG00000072809, Per1, Kdm6bos, Fxr2,
Gm12309, Eif4a1, Nlgn2, Tmem256, Ybx2, Bacc1, Arrb2, Spag7, Rpain, Nup88, Derl2, Mis12, Pimreg, Tax1bp3, Emc6, Mnt, Rpa1, Smyd4, Mir22hg, Prpf8, Slc43a2, Cpd, Fam222b, Spag5, Pigs,
Tmem97, AA465934, Lhx1, Lhx1os, Bcas3, Brip1, Brip1os, Med13, Ypel2, Ska2, Prr11, ENSMUSG00000098641, ENSMUSG00000104896, Mtmr4, Cacna1g, Gm22456, Pdk2, Kat7, Gm11520, Fam117a, Gm11521, Slc35b1, Gm29477, Phb1, ENSMUSG00000085578,
4833417C18Rik, Atp5mc1, Hoxb7, Hoxb4, Hoxb1, Snx11, Nfe2l1, Cdk5rap3, D030028A08Rik, Pnpo, Sp2, Kpnb1, Psmb3, Fbxl20, Med24, Cdc6, Top2a, Krt10, Eif1, Jup, Dnajc7, Rab5c, Stat3, Naglu, Psmc3ip,
Coa3, Cntd1, Nbr1, Brca1, Arl4d, Etv4, Mpp2, Bloodlinc, Rundc3a, Grn, Fzd2, Meioc, Kif18b, Nmt1, Hexim1, Hexim2, Map3k14, ENSMUSG00000078635, Arf2, Kansl1, Dcaf7, Map3k3, Tcam1, Cep95, Ddx5,
Rgs9, Kcnj2, Nherf1, Fdxr, Kctd2, Atp5pd, Jpt1, Slc25a19, Tmem94, H3f3b, Wbp2, Acox1, Ten1, Ubald2, Prcd, Tnrc6c, Engase, Tepsin, Ndufaf8, Slc38a10, ENSMUSG00000085636, Bahcc1, Hgs, Arl16, P4hb,
Pycr1, Aspscr1, Cenpx, Lrrc45, Dcxr, Fasn, Narf, Rab40b, Qtgal, Dnajc27, Pfn4, Fam228b, Wdcp, Rhob, Laptm4a, Ttc32, Lratd1, Ywhaq, Gm4419, Id2, Sox11, Etv1, Ifrd1, Gm7008, Mir1938,
Dnajb9, Mir5627, Scfd1, Brms1l, Mbip, Fancm, Gm47870, Mis18bp1, L2hgdh, Dmac2l, Trim9, ENSMUSG00000112945, Psma3, Arid4a, 3110056K07Rik, Ppm1a, Ppp2r5e, Wdr89, Mthfd1, Gm47525, Fut8, ENSMUSG00000112150, Rad51b, Zfyve26, Actn1,
Map3k9, ENSMUSG00000113303, Dpf3, Numb, Fam161b, Coq6, Aldh6a1, Lin52, Rps6kl1, Acyp1, Ttll5, Erg28, Sptlc2, Sel1l, Foxn3, Efcab11, Gm10433, Gm48296, Rps6ka5, Otub2, Glrx5, ENSMUSG00000113722, Ccnk, Setd3, Ccdc85c,
Wars1, Wdr25, Rcor1, Eif5, Mark3, 2810029C07Rik, Ckb, Zfyve21, Xrcc3, ENSMUSG00000097476, Tedc1, Zfp386, Sp4, Tasor2, Net1, Akr1e1, ENSMUSG00000094772, Klf6, Pitrm1, Mtr, Ggps1, Arid4b, Psma2, Mrpl32, Mplkip,
Sugct, H2ac13, H2bc13, ENSMUSG00000105014, H3c10, H2ac14-ps, ENSMUSG00000105238, H2bc14, H2ac15, H2bc15, ENSMUSG00000105580, H3c11, H2bc22, H2ac22, ENSMUSG00000106281, H2bc12, H2ac12, ENSMUSG00000104608, H2bc11, H2ac11, ENSMUSG00000105433, Btn2a2, H2ac10, ENSMUSG00000105109, H3c8,
H3c7, H3c6, H2bc8, H2ac8, ENSMUSG00000104771, H2bc7, H2ac7, ENSMUSG00000105924, H2bc6, ENSMUSG00000080741, H2bc4, H2ac6, ENSMUSG00000104997, H4c3, H2bc3, H2ac5-ps, ENSMUSG00000106595, H3c2, ENSMUSG00000106203, H3c1, H2bc1, H2ac1, ENSMUSG00000105874, Gmnn, Sox4,
E2f3, Bmp6, Tmem14c, Gm33195, Jarid2, Mylip, Bicd2, Iars1, ENSMUSG00000091383, ENSMUSG00000106200, Shc3, Cks2, Gadd45g, Msx2, Lman2, Grk6, Ddx41, ENSMUSG00000114633, Hnrnpk, Rmi1, Isca1, ENSMUSG00000089875, Gas1, Gm48488, Gm48500,
Gm3325, Zfp808, Gm3604, ENSMUSG00000095876, ENSMUSG00000076246, Zfp935, Zfp1008, ENSMUSG00000095020, Platr25, ENSMUSG00000096098, Gm5141, Gm47585, Ptch1, Zfp367, Gm47513, Cdc14b, Ctsl, Zfp998, ENSMUSG00000114327, Zfp640, Fastkd3, Mtrr, ENSMUSG00000112964, Zfp825, Gm49763,
Gm47467, Gm47469, Gm46430, Ell2, ENSMUSG00000114125, ENSMUSG00000089827, Arrdc3, Cetn3, ENSMUSG00000097793, Poc5, Hmgcr, Mccc2, Trappc13, Trim23, Shld3, Ppwd1, Cenpk, Dimt1, Gm48684, Ercc8, Ndufaf2, Depdc1b, ENSMUSG00000090358, Slc38a9, Mtrex,
Dhx29, Arl15, Hmgcs1, Gm45521, Pdhb, Fhit, ENSMUSG00000089785, Nek10, Top2b, Nid2, Ap3m1, Adk, Kat6b, Ccdc66, Selenok, Prkcd, Uqcc5, Gm48914, Bmpr1a, Wapl, ENSMUSG00000115007, Txndc16, Gpr137c, Cdkn3, Gch1,
Dlgap5, Osgep, Apex1, Hnrnpc, Tox4, Rab2b, Prmt5, ENSMUSG00000040840, Homez, Ngdn, Dcaf11, ENSMUSG00000053588, Rec8, Rnf17, Mphosph8, Btf3-ps18, Eef1akmt1, 1700039M10Rik, Cab39l, Setdb2, Fdft1, Fbxo16, Esco2, Trim35, 1700001G11Rik,
Kctd9, Cdca2, Nkx3-1, Piwil2, ENSMUSG00000077577, Nudt18, Akap11, Sugt1, Pcdh8, Pcdh17, Diaph3, Bora, Mzt1, Klf5, Gpr180, Rap2a, Zic5, Pcca, Rimoc1, Gm2093, Nadk2, Capsl, Tars1, ENSMUSG00000107344, Mtmr12,
Drosha, 6030458C11Rik, Cdh18, Spag1, Grhl2, Gm16136, Klf10, Med30, Tbc1d31, Rhpn1, Mafa, Sharpin, Maf1, Myh9, Txn2, Ift27, Gm49694, ENSMUSG00000084864, Pdxp, Lgals1, Gcat, Ankrd54, ENSMUSG00000115971, Atf4, Tnrc6b,
Mrtfa, 4930483J18Rik, Slc25a17, Rbx1, L3mbtl2, Tef, Aco2, Phf5a, Polr3h, Srebf2, Cenpm, Smdt1, Gm29019, Ppara, Gtse1, Creld2, Alg12, Pim3, Mov10l1, Chkb, ENSMUSG00000079242, Gm44502, Cntn1, Ano6, ENSMUSG00000097643,
Gm32885, Kansl2, Rnd1, Tuba1a, Gm49450, Tuba1c, Troap, Gm34284, Fmnl3, Tmbim6, Cox14, Tfcp2, Slc4a8, Spryd3, Sp1, Prr13, Map3k12, Tarbp2, ENSMUSG00000052414, Atf7, Hoxc12, Hoxc6, Hoxc4, Gm10830, ENSMUSG00000101356,
Cbx5, Hnrnpa1, Zfp597, Vasn, Rogdi, Abat, Hapstr1, Atf7ip2, Dexi, Rmi2, Cep20, Prkdc, Mcm4, Mzt2, 2610318N02Rik, Mir301b, Sdf2l1, Crkl, Ess2, Arvcf, Cldn5, Cdc45, Ufd1, 2510002D24Rik, Gm28539,
Klhl24, Gm49607, Etv5, Dnajb11, Tbccd1, Hes1, Bdh1, Gm15743, Rubcn, Fam162a, Mix23, Eaf2, Golgb1, Gm49599, Rabl3, Gtf2e1, Gsk3b, 4932412D23Rik, Ccdc191, Qtrt2, Plcxd2, Bbx, Cblb, Zbtb11, ENSMUSG00000102101,
Tmem45a, Gm15839, Tomm70a, Dcbld2, ENSMUSG00000086827, Arl13b, Zfp654, Cggbp1, Ltn1, Tiam1, Olig1, Tmem50b, Son, Gart, Itsn1, Cryzl1, Kcnj6, A630089N07Rik, ENSMUSG00000023809, Mpc1, Mrpl18, Tcp1, Acat2, Rgmb, BC002059,
Zfp960, Gm5165, Gm6712, Ppp2r1a, Gm49761, Zfp820, Zfp994, Gm7072, Gm53023, Flywch1, Gm16275, Pdpk1, Ccnf, Pgp, Traf7, Snord60, Rab26os, Msrb1, Hagh, Fahd1, Spsb3, Nubp2, Jpt2, Ift140, Cramp1,
Ube2i, Chtf18, Rpusd1, Rab40c, Gm16278, Crebrf, Kifc5b, Cuta, Zbtb9, Gm50253, Fkbp5, Brpf3, Gm49864, Srsf3, Gm16196, Tbc1d22b, Tmem217, Tmem217b, Gm28052, Ccdc167, ENSMUSG00000117434, Glo1, Cbs, Akap8, Akap8l,
Zfp871, ENSMUSG00000091968, Zfp811, Gm26693, Zfp870, Cyp4f41-ps, Zfp472, Zfp952, Zfp563, Zfp81, Zfp101, Rab11b, ENSMUSG00000090952, Kank3, Kifc1, Zbtb22, Pfdn6, Wdr46, ENSMUSG00000092512, AA388235, H2-K1, H2-DMa, H2-DMb1, H2-Ab1, H2-Eb1,
ENSMUSG00000092415, Tsbp1, ENSMUSG00000082103, Rnf5, Agpat1, Fkbpl, Gm20461, Atf6b, Msh5, H2-D1, H2-Q4, ENSMUSG00000079505, H2-Q7, Cchcr1, Tcf19, Mdc1, Mrps18b, Ppp1r10, Trim26, H2-M3, Cenpq, Mmut, Enpp5, F630040K05Rik, Mir6976,
Srf, Mrpl2, Klc4, Ppp2r5d, Cnpy3, Tbcc, Taf8, Nfya, Oard1, Mocs1, Gm20540, Kif6, Dazl, Sgo1, Zfp119a, Zfp959, Zfp119b, Yju2, Gm16712, Mpnd, Hdgfl2, Plin5, Tnfaip8l1, Plin3, Uhrf1,
Kdm4b, Alkbh7, Khsrp, Slc25a23, Gpr108, Fer, A930002H24Rik, Pja2, Slc30a6, Yipf4, Hnrnpll, Thada, Pigf, Cript, Socs5, Msh2, Nrxn1, Gm1976, Mpp7, Mib1, Cabyr, Taf4b, Sap130, Sft2d3, Stard4,
Apc, Brd8, Kif20a, Cdc23, Cdc25c, ENSMUSG00000097755, Etf1, Spata24, Gm50318, Ankhd1, Ndufa2, Ik, ENSMUSG00000104225, Arhgap26, Rbm27, Gm4013, Tcerg1, Dcp2, Kcnn2, ENSMUSG00000118074, Commd10, ENSMUSG00000117588, Csnk1g3, Phax, Aldh7a1,
Marchf3, Adamts19, Cd74, Pcyox1l, Onecut2, Nars1, Lman1, Cep192, 4930549G23Rik, BC031181, Gm50313, Katnal2, Pstpip2, ENSMUSG00000087838, Adnp2, 2210420H20Rik, 4930445N18Rik, Cyb5a, Gm45871, Ppp6r3, 1810055G02Rik, Gm36608, Chka, ENSMUSG00000082848, Ndufs8,
Cdk2ap2, Aip, ENSMUSG00000097233, Rad9a, Gm30082, Pcx, Rbm4b, Rbm4, Rbm14, Gm21992, Actn3, Zdhhc24, Yif1a, Map3k11, Pcnx3, Tigd3, Syvn1, Cdca5, Zfpl1, Arl2, Atg2a, Sf1, ENSMUSG00000079467, Nrxn2, Gm14965,
Gm14968, Dnajc4, Stip1, Spindoc, ENSMUSG00000099923, Stx5a, Taf6l, Zbtb3, Hnrnpul2, Ttc9c, Ganab, Eef1g, Incenp, ENSMUSG00000118100, Gm50324, Fth1, Fads2, Osbp, Fam111a, Zfp91, Lpxn, Gm44505, Tle4, Psat1, ENSMUSG00000090147,
1110059E24Rik, Abhd17b, C330002G04Rik, Klf9, Fxn, Dmrt2, 2610016A17Rik, Rcl1, Plgrkt, Gldc, Pank1, Ppp1r3c, Tctn3, Entpd1, Arhgap19, Zdhhc16, Exosc1, Hoga1, Morn4, Pi4k2a, Avpi1, Got1, Slc25a28, BC037704, Entpd7,
Scd2, Scd1, Slf2, Sfxn3, Pdzd7, Pitx3, Gbf1, Gm24610, Actr1a, Wbp1l, Cnnm2, Pdcd11, Atp5mk, Cfap43, Gsto2, Smc3, Gm50402, Ccdc186, ENSMUSG00000043623, Fam204a, Dclre1c, Cdnf, Msantd7, Hspa14, Mcm10,
Dhtkd1, Ankrd16, Fbh1, Arhgap21, Gm13375, Pnpla7, Mrpl41, Nrarp, Tubb4b, Tprn, Sapcd2, Traf2, Phpt1, Slc2a6, Gm25541, Gm13421, Odf2, Set, Endog, Miga2, Dolpp1, Ier5l, Cstad, Exosc2, Golga2,
Swi5, Slc25a25, Fpgs, Ttc16, Ptrh1, Slc2a8, Ralgps1, Hspa5, Pdcl, Scai, Arl6ip6, Prpf40a, Pkp4, Ccdc148, Gca, Spc25, Hat1, Sp3, Sp9, Gm28230, Hoxd4, Hoxd1, Ctnnd1, Btbd18, Med19,
Tmx2, Gm28635, Zdhhc5, ENSMUSG00000097187, Fnbp4, Arfgap2, Ckap5, Cry2, Hsd17b12, Cat, Abtb2, Gm13878, 4930547E08Rik, Cstf3, Pax6, Elp4, Immp1l, BB218582, Lgr4, Ccdc34, Bmf, Ivd, Chac1, Chp1, Exd1,
Oip5os1, Nusap1, Oip5, Ehd4, Snap23, Stard9, AV039307, Ttbk2, Map1a, Frmd5, Terb2, Patl2, Cep152, Stard7, ENSMUSG00000103957, Gpat2, Bub1, Ckap2l, Gm14023, Stk35, Adissp, ENSMUSG00000087405, Mavs, Pank2, Pcna,
ENSMUSG00000087377, Cds2, Mcm8, Trmt6, Mkks, Slx4ip, Gm56450, Tasp1, Rrbp1, Sec23b, Zfp120, Zfp1004, Zfp937, Zfp1005, Zfp1001, 3300002I08Rik, Zfp442, Zfp345, Gins1, Id1, Bcl2l1, Tpx2, Mapre1, Pxmp4, Raly,
Dynlrb1, Rpn2, Mroh8, Ctnnbl1, Sack1d, Chd6, Gm45447, Srsf6, Ube2c, ENSMUSG00000086453, Acot8, Zswim3, Zswim1, Zmynd8, Sall4, Bcas1os2, Aurka, Cstf1, Gnasas1, ENSMUSG00000098342, ENSMUSG00000098535, Atp5f1e, ENSMUSG00000078902, ENSMUSG00000078872, Zfp971,
Sycp2, Osbpl2, Cables2, Tpd52l2, Polr3k, Zc2hc1a, Fabp5, Ca3, Armc1, Hltf, Ect2, 1700125G22Rik, Mfn1, Actl6a, Mccc1, Mccc1os, Ankrd50, Intu, Platr4, D3Ertd751e, Sclt1, Pcdh10, 2610316D01Rik, Noct, 4930577N17Rik,
Frem2, Supt20, Rnf13, Ssr3, ENSMUSG00000048916, Kpna4, Serpini1, Pdcd10, Rbm46, 1700113A16Rik, Cct3, Tsacc, Pmf1, Rusc1, Fdps, ENSMUSG00000105204, Flad1, Cks1b, Shc1, Pbxip1, Ints3, Ilf2, Tdrkh, ENSMUSG00000097515, Gm42463,
Pogz, Rfx5, Zfp687, ENSMUSG00000085956, Psmd4, Pip5k1a, Golph3l, Gm42671, Ensa, Tars2, Ciart, Anp32e, Gm42743, H3c13, Gm20628, H2bc18, ENSMUSG00000064796, Terc, Txnip, ENSMUSG00000087610, Rbm8a, 6330549D23Rik, Gphr, Gja5, Tbx15,
Gdap2, Wdr3, Trim45, Ttf2, ENSMUSG00000082415, Lrig2, ENSMUSG00000105659, Cttnbp2nl, Inka2, Lrif1, Rbm15, Gstm7, Psma5, ENSMUSG00000085102, Sort1, Gm12523, Taf13, Prpf38b, Dbt, Alg14, Snora24, ENSMUSG00000104960, Neurog2, Pitx2, Ostc,
Cyp2u1, ENSMUSG00000097761, Ppp3ca, H2az1, ENSMUSG00000105676, Eif4e, Mir1956, Kyat3, Odf2l, Bcl10, Dnai3, Fubp1, Dnajb4, 1810013D15Rik, Cth, Depdc1a, Plag1, Chchd7, Virma, Rad54b, Pdp1, 1700123M08Rik, Tmem67, Triqk, Otud6b,
Wwp1, Epha7, Casp8ap2, Nol6, Ubap1, Kif24, Nudt2, Dctn3, Galt, Dnajb5, Vcp, Atosb, Tesk1, Hint2, Clta, Zbtb5, 1700055D18Rik, Tbc1d2, Zfp189, Mrpl50, Megf9, Tle1, C630043F03Rik, Mtap, Elavl2,
Hook1, 9530080O11Rik, Usp1, Ube2u, Dhcr24, Cyb5rl, Mrpl37, Txndc12, Btf3l4, Nrdc, Osbpl9, Dmrta2, ENSMUSG00000085256, Stil, ENSMUSG00000028698, Nasp, Tesk2, Eri3, Dph2, Kdm4a, Med8, Szt2, Cdc20, Slc2a1, Zfp691,
Ybx1, Gm37817, Ccdc30, Cited4, Nfyc, Cap1, Hpcal4, Gm12915, Cdca8, Airim, Oscp1, Stk40, Clspn, AU040320, Ncdn, Sfpq, Zscan20, Phc2, Zfp362, Ak2, Rbbp4, Zbtb8os, Zbtb8b, Bsdc1, Txlna,
Pef1, Zcchc17, Snrnp40, Gm42321, Epb41, Sesn2, Gm12981, Rpa2, Wasf2, Tent5b, Nudc, Hmgn2, Dhdds, Cep85, Extl1, Stmn1, ENSMUSG00000092812, Man1c1, Maco1, Rsrp1, Gm12982, ENSMUSG00000085002, Nipal3, 1700029M20Rik, Pnrc2,
Zfp46, Hnrnpr, Hp1bp3, Ddost, Aldh4a1, Rcc2, Padi3, Gm13032, Pramel12, ENSMUSG00000081179, Miip, Fv1, Mad2l2, Mtor, Pgd, Kif1b, Ube4b, Lzic, Nmnat1, Eno1, Rere, Errfi1, 1700045H11Rik, Park7, Camta1,
Kcnab2, Nphp4, Wrap73, Tprg1l, Prkcz, Ccnl2, Sdf4, B3galt6, Gm16008, Ttll10, Gm13648, 9430015G10Rik, Pex1, Rbm48, Phtf2, Tmem60, Rsbn1l, A630072M18Rik, Fam185a, Ccdc146, 5031425E22Rik, Hycc1, Nup42, Abcb8, Abcf2,
1700096K18Rik, Insig1, Gm26608, Mnx1, Cenpa, Agbl5, ENSMUSG00000101678, Gtf3c2, Zfp513, Gpn1, ENSMUSG00000107142, Maea, Slbp, ENSMUSG00000106834, Tmem129, Tacc3, Poln, Haus3, Mxd4, Rnf4, Add1, Mir7036b, E130018O15Rik, Hmx1, Grpel1,
2210406O10Rik, Tada2b, Cfap184, Wfs1, Qdpr, Wdr19, Nipal1, Fryl, Dcun1d4, C78283, Snora26, Dancr, Gm43416, Exoc1, Ppat, Paics, Cdkl2, G3bp2, Shroom3, Ccng2, Vamp9, 5430416N02Rik, ENSMUSG00000098711, ENSMUSG00000098793, Gm42690,
Cops4, ENSMUSG00000087786, Ptpn13, Brdt, Zfp1007, A430073D23Rik, Gm35315, Chfr, Pgam5, Galnt9, Chek2, Hscb, ENSMUSG00000104576, Sgsm1, Ung, Mmab, Mvk, Mlec, Cox6a1, ENSMUSG00000107288, Rplp0, Bicdl1, Cit, B230112J18Rik, Taok3,
Pebp1, Spring1, Rnft2, Ddx54, Rita1, Oas1c, Oas1b, Trafd1, Gm42020, Pheta1, ENSMUSG00000104719, Vps29, Rad9b, Anapc5, Rnf34, Rhof, AI480526, Kntc1, Rsrc2, Mphosph9, Mtrfr, Kmt5a, Tctn2, Gm43476, Psph,
Cct6a, Chchd2, Chchd2l2, Kctd7, Gtf2ird2, Gtf2ird1, Gm42882, Syna, Mettl27, 9030607J07Rik, Bud23, Dnajc30, Bcl7b, Baz1b, Hip1, Ift22, Ufsp1, Mir8116, Ephb4, Mospd3, ENSMUSG00000105408, ENSMUSG00000029720, Fbxo24, Lrch4, Agfg2,
Ap4m1, Mcm7, Lamtor4, Gpc2, Stag3, Gm43720, Zfp157, Zfp68, Gm42815, A430033K04Rik, Get4, Chlsn, Zfand2a, Chst12, Gna12, Actb, Eif2ak1, Aimp2, ENSMUSG00000079109, Lmtk2, Tecpr1, Gm43267, Zkscan5, Rnf6, Lnx2,
Polr1d, Slc46a3, Hmgb1, ENSMUSG00000106674, Stard13, Pdk4, Dlx6, Rpa3, Umad1, Gm45062, Glcci1, Samtor, Lsm8, ENSMUSG00000106874, Ing3, Snd1, Impdh1, Tspan33, Strip2, Klhdc10, Cep41, Chchd3, Exoc4, Gm1401, Akr1b1,
Bpgm, Dgki, Creb3l2, Luc7l2, Mkrn1, Gm10244, Casp2, Tcaf1, Ezh2, Pdia4, Zfp956, Atp6v0e2, 1700026J14Rik, Zfp775, Osbpl3, Cycs, 5430402O13Rik, Hoxa1, Hotairm1, ENSMUSG00000098537, Hoxa9, Prr15, 9130019P16Rik, Fkbp14, Znrf2,
Ggct, Ppm1k, Atoh1, Gadd45a, E230016M11Rik, Eif2ak3, Rmnd5a, Kdm3a, Immt, Gm44771, St3gal5, Usp39, Rnf181, Dnah6, Hk2, Sema4f, Wbp1, Mthfd2, Gm43890, Mob1a, Paip2b, Sfxn5, Cct7, Pradc1, Snrpg,
C87436, Mxd1, Ruvbl1, 4933427D06Rik, Chchd6, Aldh1l1, Nr2c2, Kbtbd8, ENSMUSG00000085413, Lmcd1, Setd5, Gt(ROSA)26Sor, Mtmr14, Brpf1, Gm43935, Ogg1, Gm15492, Creld1, Zfand4, Gm44103, Cecr2, M6pr, Gm5112, Clstn3, Grcc10,
Rnu7, Cdca3, Usp5, Iffo1, Mrpl51, Ncapd2, ENSMUSG00000030337, Tuba3a, Tigar, Tulp3, Gm26770, H2aj, ENSMUSG00000105415, Wbp11, BC049715, ENSMUSG00000107567, Recql, Golt1b, Med21, Gm15767, Gm21814, Cnot3, ENSMUSG00000085039, Leng1, Gm15929,
Leng8, D030047H15Rik, Dnaaf3, Kmt5c, Gm24537, Cox6b2, Ube2s, Shisa7, Isoc2b, Isoc2a, Zfp444, Zik1, Zfp128, Rps5, Zfp446, Bicra, Napa, Tmem160, Arhgap35, Gm44589, Slc1a5, Prkd2, Calm3, Hif3a, Ccdc61,
Meiosin, Fbxo46, Qpctl, Snrpd2, Opa3, ENSMUSG00000089636, Fosb, Ercc1, Ercc2, A930016O22Rik, Trappc6a, Bloc1s3, Tomm40, Lncob1, Tex101, Dmrtc2, Lypd4, Zfp574, Zfp526, Dedd2, Cic, Prr19, 4732471J01Rik, Hnrnpul1, ENSMUSG00000108415,
Rab4b, Coq8b, Shkbp1, Sertad3, Sertad1, ENSMUSG00000108592, Timm50, Paf1, Med29, Gmfg, Samd4b, Mrps12, Sars2, Sirt2, Nfkbib, Hnrnpl, Gm44702, Capns1, Tbcb, Polr2i, 1700020L13Rik, Wdr62, Alkbh6, E130208F15Rik, Lin37,
Zbtb32, 2200002J24Rik, Cep89, Faap24, Ankrd27, Rgs9bp, Zfp939, ENSMUSG00000046372, Gm33989, AI987944, Gm17102, Gm6871, Zfp788, Zfp976, Zfp975, Gm2381, Gm17768, EU599041, Etfb, Etfbl, Kcnc3, ENSMUSG00000109491, Myh14, Vrk3, Zfp473,
Atf5, ENSMUSG00000074141, Nup62, Ap2a1, ENSMUSG00000109111, Gm15545, Prmt1, Rcn3, Gm45669, Rpl13a, Gys1, Ruvbl2, Ftl1, ENSMUSG00000110350, Nucb1, ENSMUSG00000110357, Dbp, Sphk2, Rpl18, Cyth2, Gm45444, Tmem143, Syngr4, Tmem86a, Gm45474,
E2f8, Gm2788, Fancf, Selenos, Gm45081, Asb7, Lins1, Adamts17, Lysmd4, 1700112J16Rik, Lrrc28, Arrdc4, Gm44686, Chaserr, Akap13, AU020206, Aen, Abhd2, ENSMUSG00000108387, Polg, ENSMUSG00000108599, Ticrr, Prc1, Rccd1, Blm,
Sec11a, Whamm, Sh3gl3, Gm45089, Cfap161, Zfand6, Ccdc89, Pcf11, Ints4, Uvrag, Gm45185, Xrra1, Spcs2, Coa4, Rab6a, Mrpl48, Lamtor1, Tomt, Xntrpc, Rnf121, Xndc1, Stim1, Rbmxl2, Eif3f, Zfp143,
ENSMUSG00000073867, Eif4g2, Zbed5-ps, Bmal1, Far1, Pik3c2a, ENSMUSG00000108461, Nucb2, Arl6ip1, Coq7, Gpr139, Slc68a2, Cdr2, Dctn5, Palb2, Arhgap17, Nfatc2ip, Atxn2l, Fimp1, Kif22, Mylpf, Tbc1d10b, Dctpp1, Sephs2, Gm44729,
Zfp747, Zfp689, B130055M24Rik, Phkg2, Gm28198, Rnf40, Cfap119, Orai3, Oat, Zranb1, 9430038I01Rik, Zfp941, Bet1l, Ric8a, Gm45785, Gm45299, Rassf7, Mir210, Brsk2, Kcnq1ot1, Nap1l4, Dhcr7, Tpcn2, Evi5l, Prr36,
Ccl25, Elavl1, Zfp958, Irs2, Ing1, Fbxo25, Agpat5, Ap3m2, ENSMUSG00000054822, Gins4, Adam9, Tm2d2, Letm2, ENSMUSG00000043794, Ash2l, Thap1, Rnf122, Tnks, ENSMUSG00000054247, Ppp1r3b, Gm45469, Eri1, Lonrf1, ENSMUSG00000085445, Lrp2bp,
Ankrd37, Cenpu, Rwdd4a, Trappc11, Fbxo8, Cep44, Hmgb2, Msmo1, Zfp930, Zfp781a, Gm10033, Zfp868, Zfp964, Zfp869, Zfp866, Gm20422, Pbx4, Gatad2a, Slc25a42, Cope, Ddx49, Fkbp8, Kxd1, Lsm4, Rab3a,
Mpv17l2, Gtpbp3, Zfp617, Zfp961, Rab8a, Gm16091, Fam32a, Calr3, 1700030K09Rik, Large1, Tom1, Gm45822, Mcm5, Nr3c2, Tmem184c, Anapc10, Abce1, Scoc, Tecr, Asf1b, Gm10644, Prkaca, Rfx1, C330011M18Rik, Zswim4,
Yju2b, Calr, ENSMUSG00000087685, Gcdh, Rnaseh2a, Get3, Tnpo2, Man2b1, Vps35, Orc6, Cnep1r1, Cyld, Gm35963, Aktip, Crnde, Nudt21, Ogfod1, Herpud1, Gm15890, Psme3ip1, Rspry1, Ccdc102a, Katnb1, Ndrg4, Cnot1,
4930513N10Rik, Got2, Pdp2, Matcap1, ENSMUSG00000110611, Tsnaxip1, Ranbp10, Nrn1l, Smpd3, Cyb5b, Nqo1, D030068K23Rik, Txnl4b, Dhx38, Dhodh, Ist1, Hydin, ENSMUSG00000097409, Ddx19b, Aars1, Rfwd3, Wdr59, Mon1b, Gcsh, Gan,
Mlycd, Adad2, Meak7, Cotl1, Gins2, ENSMUSG00000097773, Irf8, Foxc2, 1700018B08Rik, Gm27045, Zcchc14, Gm27030, Mvd, Ankrd11, 2810013P06Rik, Cog2, Coa6, Zfp1006, Kbtbd3, Aasdhppt, Msantd4, Cep57, Fam76b, Sesn3, Cwc15,
Kdm4d, Mre11a, Ankrd49, Pin1, Col5a3, Raver1, ENSMUSG00000086016, ENSMUSG00000111497, Tyk2, Cdkn2d, Dnm2, Spc24, Ccdc159, Tmem205, Swsap1, Prkcsh, Odad3, Ecsit, Elof1, ENSMUSG00000111856, Pigyl, Zfp809, Zfp810, Glb1l2, Vps26b,
Ncapd3, Igsf9b, Prdm10, 4930517E14Rik, Srpra, Foxred1, Hyls1, Pate2, Tmem218, Hspa8, Rnf26, Gm26737, Gm49380, Hinfp, H2ax, ENSMUSG00000105072, Gm48853, Hmbs, Cenatac, Gm47204, Cep164, Ddx10, Npat, Atm, Cul5,
Rab39a, Hykk, Etfa, Hmg20a, Peak1, Gm26868, Imp3, Snupn, Sin3a, Scamp2, Arid3b, 4930461G14Rik, Rec114, Celf6, Pkm, Tle3, ENSMUSG00000074256, Rplp1, Glce, Mir5133, Anp32a, Map2k1, Pif1, Pclaf, Aph1c,
Gm17098, Myo1e, Ccnb2, Mns1, Rfx7, 4930509E16Rik, Elovl5, Hmgn3, Gm29054, Lca5, Ttk, Bckdhb, Gm36278, Ibtk, ENSMUSG00000103715, Tbx18, Rnf7, Slc25a36, Prr23a3, Ephb1, Nudt16, Dusp7, Manf, ENSMUSG00000090207, Cish,
Gm17040, 6430571L13Rik, Tusc2, Traip, Ip6k1, 4930535L15Rik, Nicn1, Qars1, Ip6k2, Shisa5, ENSMUSG00000025646, Ccdc51, Tma7, Cdc25a, Mlh1, Epm2aip1, Ubp1, Crtap, Acaa1b, Oxsr1, Exog, 4930516B21Rik, Rpsa, Ulk4, ENSMUSG00000110863,
Sec22c, Ss18l2, Tcaim, Lztfl1, ENSMUSG00000110834, Flicr, Ppp1r3f, Pim2, Pqbp1, Timm17b, Hdac6, Gm6787, Ebp, Rp2, Ndufb11, Rbm10, Cdk16, Araf, Elk1, Cul4b, Zdhhc9, Utp14a, Enox2, Rbmx, Zic3,
Cetn2, Nsdhl, Idh3g, Ssr4, Naa10, Mecp2, Atp6ap1, Vbp1, Arx, Pola1, Pcyt1b, Amer1, Las1l, Tex11, LOC118568451, Nono, Taf1, Gm4779, 8030474K03Rik, Pin4, Ercc6l, Rlim, Atrx, Magt1, 2810403D21Rik,
Hmgn5, Dach2, Gla, Hnrnph2, Morf4l2, Tmsb15l, Tmsb15b1, Trap1a, Dnaaf6, Nup62cl, Prps1, Psmd10, Atg4a, Kantr, Tspyl2, Cdkl5, Rbbp7, Txlng

Transcription factor: Nfyb (nuclear transcription factor-Y beta)
